Organism: Danio rerio
Source: Alliance of Genome Resources disease annotations
Evidence codes: IEA electronic annotation

Associated genes (1):
- polr1b (RNA polymerase I subunit B): implicated via orthology, IEA based on POLR1B (Hsa)

Disease: Treacher Collins syndrome 4
A Treacher Collins syndrome that is characterized by craniofacial dysmorphisms including downslanting palpebral fissures, malar and mandibular hypoplasia, and microtia and that has material basis in heterozygous mutation in the POLR1B gene on chromosome 2q14.
Identifier: DOID:0080792
Synonyms: POLR1B-RELATED CONDITION; TCS4
Parent terms: is a Treacher Collins syndrome
